Organism: Caenorhabditis elegans
Source: Alliance of Genome Resources curated wild-type expression

Genes expressed here (2):
- hlh-2 (Helix-loop-helix protein hlh-2): (Nematoda Life Stage, immunohistochemistry) PMID:9187144
- pal-1 (Homeobox protein pal-1): (Nematoda Life Stage, immunohistochemistry) PMID:11133155

Structure: Capap
embryonic cell
Identifier: WBbt:0006307
Parent terms: is a embryonic cell
